Disease: intellectual developmental disorder, X-linked, syndromic 35
Species: Homo sapiens
Database: GenCC gene-disease validity submissions
Identifier: MONDO:0030908

Genes (1):
- RPL10 (ribosomal protein L10): moderate (x-linked, Ambry Genetics); strong (x-linked, Labcorp Genetics (formerly Invitae)) PMID:25316788 PMID:25846674; strong (x-linked, PanelApp Australia) PMID:25316788 PMID:25846674; definitive (x-linked, G2P) PMID:25316788 PMID:25846674
